euchromatin
Schizosaccharomyces pombe, Gene Ontology annotations

A dispersed and relatively uncompacted form of chromatin that is in a transcription-competent conformation.

Identifier: GO:0000791
Synonyms: transcriptionally active chromatin
Parent terms: is a chromatin
Aspect: cellular component
Evidence codes: EXP inferred from experiment; IDA direct assay; IEA electronic annotation

Genes annotated directly (13):
- dis2 (type 1 serine/threonine-protein phosphatase catalytic subunit Dis2): is active in, EXP PMID:29899453
- top2 (DNA topoisomerase II): is active in, IDA PMID:25847133
- mlo3 (RNA-binding protein Mlo3): is active in, IDA PMID:21436456; IDA PMID:21892171
- clr3 (class 2 histone deacetylase Clr3): is active in, IDA (coincident with pho1) PMID:29618061
- cnd1 (condensin complex non-SMC subunit Cnd1): is active in, IDA PMID:25847133
- dcr1 (dicer): is active in, IDA (coincident with SO:0001843) PMID:22431512
- nup85 (nucleoporin Nup85): is active in, IDA (coincident with SO:0001843) PMID:22431512
- spt16 (histone H2A-H2B chaperone, FACT complex subunit Spt16): is active in, EXP PMID:34731638
- pob3 (histone H2A-H2B chaperone, FACT complex subunit Pob3): is active in, EXP PMID:34731638
- med7 (mediator complex subunit Med7): is active in, IDA (coincident with plo1; existence overlaps mitotic M phase) PMID:22451489; IDA (coincident with ace2; existence overlaps mitotic M phase) PMID:22451489; IDA (coincident with slp1; existence overlaps mitotic M phase) PMID:22451489; IDA (coincident with fkh2; existence overlaps mitotic M phase) PMID:22451489; 1 more
- cut14 (condensin complex SMC subunit Smc2): is active in, IDA (existence overlaps mitotic G2 phase) PMID:25847133; IDA (existence overlaps mitotic M phase) PMID:25847133
- srb10 (mediator complex cyclin-dependent protein kinase subunit Srb10): is active in, IDA (coincident with ace2; existence overlaps mitotic M phase) PMID:22451489; IDA (coincident with slp1; existence overlaps mitotic M phase) PMID:22451489
- pht1 (histone H2A.Z-like protein Pht1): is active in, IDA PMID:19693008 | located in, IEA
